Organism: Homo sapiens
Source: Gene Ontology annotations
Aspect: molecular function
Evidence codes: IDA direct assay; IEA electronic annotation

Genes annotated directly (5):
- FBL: enables, IEA
- FBLL1: enables, IDA PMID:39570315; IEA
- FTSJ3: enables, IDA PMID:30626973; IEA
- MRM1 (mitochondrial rRNA methyltransferase 1): enables, IEA
- MRM3 (mitochondrial rRNA methyltransferase 3): enables, IEA

Further genes annotated to more specific terms (3):
- BCDIN3D (BCDIN3 domain containing RNA methyltransferase)
- HENMT1 (HEN methyltransferase 1)
- MRM2 (mitochondrial rRNA methyltransferase 2)

GO term: RNA 2'-O-methyltransferase activity
Catalysis of the reaction: S-adenosyl-L-methionine + RNA = S-adenosyl-L-homocysteine + RNA containing 2'-O-methylribonucleotide.
Identifier: GO:0062105
Parent terms: is a O-methyltransferase activity; is a RNA methyltransferase activity
Child terms with annotated genes: rRNA (uridine-2'-O-ribose)-methyltransferase activity (2); rRNA (guanosine-2'-O-ribose)-methyltransferase activity (2); small RNA 2'-O-ribose methyltransferase activity (3)
